GO term: attachment of mitotic spindle microtubules to kinetochore
Species: Schizosaccharomyces pombe
Database: Gene Ontology annotations
Description: The cellular process in which spindle microtubules become physically associated with the proteins making up the kinetochore complex in mitosis.
Identifier: GO:0051315
Synonyms: attachment of spindle microtubules to kinetochore involved in mitosis; attachment of spindle microtubules to kinetochore involved in mitotic sister chromatid segregation; attachment of spindle microtubules to mitotic chromosome
Parent terms: is a attachment of spindle microtubules to kinetochore; is a mitotic cell cycle process; part of mitotic metaphase chromosome alignment
Child terms with annotated genes: lateral attachment of mitotic spindle microtubules to kinetochore (1); mitotic sister chromatid biorientation (26)
Aspect: biological process
Evidence codes: EXP inferred from experiment; IBA biological aspect of ancestor; IC inferred by curator; IDA direct assay; IEA electronic annotation; IGI genetic interaction; IMP mutant phenotype

Genes annotated directly (20):
- alp14 (microtubule polymerase alp14): involved in, EXP PMID:25472718; IEA
- alp7 (kinetochore-associated protein Alp7): involved in, IMP PMID:23427262; EXP PMID:25472718
- cnd2 (condensin complex non-SMC subunit Cnd2): involved in, IGI with cnp3 PMID:21633354
- cnp3 (centromere protein): involved in, IGI with cnd2 PMID:21633354; IBA
- csm1 (microtubule-site clamp monopolin complex subunit Csm1/Pcs1): involved in, IMP PMID:17627824; IBA
- dam1 (DASH complex subunit Dam1): involved in, IGI with klp6 PMID:16079915; IGI with klp5 PMID:16079915
- dhc1 (dynein heavy chain, minus-end directed microtubule motor Dhc1): involved in, IMP PMID:17561805
- dis1 (TOG/XMAP215 microtubule plus end tracking polymerase Dis1): involved in, IMP PMID:21256022; IEA
- dlc1 (dynein light chain Dlc1): involved in, IMP PMID:17561805
- mad1 (mitotic spindle checkpoint protein Mad1): involved in, IBA
- mal3 (microtubule-binding protein Mal3): involved in, IMP PMID:16179942; IGI with bub1 PMID:16394105
- mde4 (microtubule-site clamp monopolin complex subunit Mde4): involved in, IMP PMID:17627824; IMP PMID:19523829
- mis12 (MIS12/MIND complex Mis12): involved in, IC
- mis13 (MIS12/MIND complex Mis13/Dsn1): involved in, IC
- ndc80 (protein Ndc80): involved in, IDA PMID:11553715; IMP PMID:21256022; IMP PMID:23427262; IEA; 1 more
- nnf1 (MIS12/MIND complex subunit Nnf1): involved in, IC
- nsk1 (Clp1-interacting, microtubule plus-end binding Nsk1): involved in, IMP PMID:22065639
- nuf2 (protein Nuf2): involved in, IMP PMID:11685532; IBA
- sos7 (protein sos7): involved in, IMP PMID:22711988; IBA
- spc7 (outer kinetochore KNL network protein, KNL-1 family member, blinkin, Spc7): involved in, IMP PMID:15371542; IMP PMID:21664573

Further genes annotated to more specific terms (23):
- ark1 (aurora kinase)
- ask1 (DASH complex subunit Ask1)
- bir1 (survivin Bir1)
- bub1 (protein kinase Bub1)
- bub3 (mitotic spindle checkpoint WD repeat protein Bub3)
- dad1 (DASH complex subunit Dad1)
- dad2 (DASH complex subunit Dad2)
- dad3 (DASH complex subunit Dad3)
- dad4 (DASH complex subunit Dad4)
- dad5 (DASH complex subunit Dad5)
- duo1 (DASH complex subunit Duo1)
- hht1 (histone H3 h3.1)
- hht2 (histone H3 h3.2)
- hht3 (histone H3 h3.3)
- hrk1 (haspin-like kinase Hrk1)
- klp5 (kinesin-8 family plus-end directed microtubule motor Klp5)
- klp6 (kinesin-8 family plus-end directed microtubule motor Klp6)
- klp9 (kinesin-6 family microtubule motor protein Klp9)
- sgo1 (shugoshin Sgo1)
- sgo2 (shugoshin Sgo2)
- spc19 (DASH complex subunit Spc19)
- spc34 (DASH complex subunit Spc34)
- swi6 (heterochromatin (HP1) family chromodomain protein Swi6)
